Organism: Rattus norvegicus
Source: Gene Ontology annotations
Aspect: biological process
Evidence codes: ISO sequence orthology

Genes annotated directly (2):
- Furin (furin (paired basic amino acid cleaving enzyme)): involved in, ISO
- Pcsk5 (proprotein convertase subtilisin/kexin type 5): involved in, ISO

Further genes annotated to more specific terms (116):
- LOC120097805 (uncharacterized LOC120097805)
- Chmp1b (charged multivesicular body protein 1B)
- Cd4 (Cd4 molecule)
- Cav2 (caveolin 2)
- Ace2 (angiotensin converting enzyme 2)
- Bsg (basigin)
- Myh9 (myosin, heavy chain 9)
- Xpr1 (xenotropic and polytropic retrovirus receptor 1)
- Chmp2b (charged multivesicular body protein 2B)
- Smarcb1 (SWI/SNF related BAF chromatin remodeling complex subunit B1)
- Apoe (apolipoprotein E)
- Cd300ld (Cd300 molecule-like family member D)
- Rab7a (RAB7A, member RAS oncogene family)
- Chmp4c (charged multivesicular body protein 4C)
- Pvr (PVR cell adhesion molecule)
- Atg5 (autophagy related 5)
- Grm1 (glutamate metabotropic receptor 1)
- Dag1 (dystroglycan 1)
- Chmp2a (charged multivesicular body protein 2A)
- Kiaa0319l (KIAA0319 like)
- Vps16 (VPS16 core subunit of CORVET and HOPS complexes)
- Nectin3 (nectin cell adhesion molecule 3)
- Mvb12a (multivesicular body subunit 12A)
- Gas6 (growth arrest specific 6)
- Hsp90ab1 (heat shock protein 90 alpha family class B member 1)
- Chmp4b (charged multivesicular body protein 4B)
- Itgb3 (integrin subunit beta 3)
- Ctsb (cathepsin B)
- Vamp8 (vesicle-associated membrane protein 8)
- Ddx6 (DEAD-box helicase 6)
- Vapa (VAMP associated protein A)
- Tpcn1 (two pore segment channel 1)
- Tpcn2 (two pore segment channel 2)
- Vapb (VAMP associated protein B and C)
- Vcp (valosin-containing protein)
- Cldn1 (claudin 1)
- Jpt2 (Jupiter microtubule associated homolog 2)
- Lrp4 (LDL receptor related protein 4)
- Clec4m (C-type lectin domain family 4 member M)
- Plscr1 (phospholipid scramblase 1)
- Slc20a2 (solute carrier family 20 member 2)
- Kpna6 (karyopherin subunit alpha 6)
- Clec4g (C-type lectin domain family 4, member G)
- Atg7 (autophagy related 7)
- Slc7a1 (solute carrier family 7 member 1)
- Cldn6 (claudin 6)
- Nectin4 (nectin cell adhesion molecule 4)
- Havcr1l1 (hepatitis A virus cellular receptor 1 like 1)
- Itgav (integrin subunit alpha V)
- Rnasek (ribonuclease K)
- Phb1 (prohibitin 1)
- Ddb1 (damage-specific DNA binding protein 1)
- Dpp4 (dipeptidylpeptidase 4)
- Siglec1 (sialic acid binding Ig like lectin 1)
- Gpr15 (G protein-coupled receptor 15)
- Cav1 (caveolin 1)
- Spcs1 (signal peptidase complex subunit 1)
- Chmp6 (charged multivesicular body protein 6)
- Ctsl (cathepsin L)
- Vps37b (VPS37B subunit of ESCRT-I)
- Pcbp2 (poly(rC) binding protein 2)
- Slc3a2 (solute carrier family 3 member 2)
- Kpna2 (karyopherin subunit alpha 2)
- LOC134484954 (uncharacterized LOC134484954)
- Chmp3 (charged multivesicular body protein 3)
- Havcr1 (hepatitis A virus cellular receptor 1)
- Cd55 (CD55 molecule (Cromer blood group))
- Lrrc15 (leucine rich repeat containing 15)
- LOC102556477 (uncharacterized LOC102556477)
- Clec5a (C-type lectin domain containing 5A)
- Ilf3 (interleukin enhancer binding factor 3)
- Vps4b (vacuolar protein sorting 4 homolog B)
- Myh10 (myosin heavy chain 10)
- Chmp1a (charged multivesicular body protein 1A)
- Insr (insulin receptor)
- Pdcd6ip (programmed cell death 6 interacting protein)
- Axl (Axl receptor tyrosine kinase)
- Cd81 (Cd81 molecule)
- Chmp7 (charged multivesicular body protein 7)
- Timd2 (T-cell immunoglobulin and mucin domain containing 2)
- Tsg101 (tumor susceptibility 101)
- Smpd1 (sphingomyelin phosphodiesterase 1)
- Kpna2l1 (karyopherin subunit alpha 2 like 1)
- Eps15 (epidermal growth factor receptor pathway substrate 15)
- Vldlr (very low density lipoprotein receptor)
- Cldn9 (claudin 9)
- Havcr1l2 (hepatitis A virus cellular receptor 1 like 2)
- Siva1 (SIVA1, apoptosis-inducing factor)
- Nectin1 (nectin cell adhesion molecule 1)
- Bacc1 (BPTF associated chromatin complex component 1)
- Vps18 (VPS18 core subunit of CORVET and HOPS complexes)
- Pc (pyruvate carboxylase)
- Lrsam1 (leucine rich repeat and sterile alpha motif containing 1)
- Atg16l1 (autophagy related 16-like 1)
- Bicd1 (BICD cargo adaptor 1)
- Uvrag (UV radiation resistance associated)
- Chmp5 (charged multivesicular body protein 5)
- Atg16l2 (autophagy related 16-like 2)
- Avp (arginine vasopressin)
- Cd209d (CD209d molecule)
- Slamf1 (signaling lymphocytic activation molecule family member 1)
- Slc38a8 (solute carrier family 38, member 8)
- Ube2m (ubiquitin-conjugating enzyme E2M)
- Hyal2 (hyaluronidase 2)
- Dync1i1 (dynein cytoplasmic 1 intermediate chain 1)
- Vps4a (vacuolar protein sorting 4 homolog A)
- Lrp1 (LDL receptor related protein 1)
- Cr2 (complement C3d receptor 2)
- Npc1 (NPC intracellular cholesterol transporter 1)
- Cd300lf (Cd300 molecule-like family member F)
- Zfp639 (zinc finger protein 639)
- Tyro3 (TYRO3 protein tyrosine kinase)
- Pcbp1 (poly(rC) binding protein 1)
- Vps37c (VPS37C subunit of ESCRT-I)
- Grk2 (G protein-coupled receptor kinase 2)
- Arl8b (ARF like GTPase 8B)

GO term: viral life cycle
A set of processes which all viruses follow to ensure survival; includes attachment and entry of the virus particle, decoding of genome information, translation of viral mRNA by host ribosomes, genome replication, and assembly and release of viral particles containing the genome.
Identifier: GO:0019058
Parent terms: is a viral process
Child terms with annotated genes: virion attachment to host cell (6); virion assembly (27); virus maturation (1); viral release from host cell (21); viral genome replication (12); symbiont entry into host cell (68); intracellular transport of virus (4)
